Relations of Homo sapiens ARF1 in MSigDB transcription factor motif sets, through Pathway Commons

ARF1 has its expression controlled by FOXO4; JUN; SP1; YY1.